Organism: Mus musculus
Source: miEAA, miRPathDB GO Biological process mature

microRNAs (1):
mmu-miR-33-5p

microRNA set: positive regulation of response to endoplasmic reticulum stress
